Organism: Caenorhabditis elegans
Source: GTRD 18.06
Method: at least one ChIP-seq meta-cluster of the factor in the promoter, -1000 to +100 bp from the transcription start site

Bound genes (18):
twk-5, ints-13, ZK994.t2, T06C12.16, F44E5.4, K11H12.12, rpl-15, ZK265.10, rpr-1, set-16, K11H12.8, K11H12.13, F44E5.5, drr-2, ZK994.7, sre-23, rpl-3, B0334.12

Factor: zim-3 (C2H2-type domain-containing protein)
